# positive regulation of membrane depolarization during cardiac muscle cell action potential

Organism: Macaca mulatta
Source: Gene Ontology annotations
Aspect: biological process
Evidence codes: IEA electronic annotation

Any process that activates or increases the frequency, rate or extent of membrane depolarization during a cardiac muscle cell action potential.

Genes annotated directly (1):
- RANGRF (RAN guanine nucleotide release factor): involved in, IEA

Identifier: GO:1900827
Synonyms: up regulation of membrane depolarization during cardiac muscle cell action potential; up-regulation of membrane depolarization during cardiac muscle cell action potential; upregulation of membrane depolarization during cardiac muscle cell action potential
Parent terms: is a regulation of membrane depolarization during cardiac muscle cell action potential; is a positive regulation of membrane depolarization
Regulates: positively regulates membrane depolarization during cardiac muscle cell action potential
